Organism: Gallus gallus
Source: Gene Ontology annotations
Aspect: biological process
Evidence codes: ISS sequence or structural similarity

Genes annotated directly (1):
- DNAJC3 (DnaJ heat shock protein family (Hsp40) member C3): involved in, ISS

GO term: positive regulation of translation initiation in response to endoplasmic reticulum stress
Any process that activates, or increases the frequency, rate or extent of translation initiation as a result of endoplasmic reticulum stress.
Identifier: GO:0036494
Synonyms: positive regulation of translation initiation in response to ER stress
Parent terms: is a positive regulation of translational initiation in response to stress; is a regulation of translation initiation in response to endoplasmic reticulum stress; is a positive regulation of translation in response to endoplasmic reticulum stress
